Sparse hair
Homo sapiens, Human Phenotype Ontology gene annotations

Reduced density of hairs.

Identifier: HP:0008070
Synonyms: Decreased hair growth; Decreased hair growth on body; Hypotrichosis; Marked hypotrichosis; Sparse hair since birth
Parent terms: is a Abnormal hair quantity
Child terms with annotated genes: Sparse eyelashes (83); Sparse scalp hair (158); Sparse axillary hair (60); Sparse pubic hair (66); Sparse body hair (66); Progressive hypotrichosis (1); Generalized hypotrichosis (4); Sparse facial hair (2)

Genes with this phenotype in their diseases (229):
- COL11A1: Marshall syndrome (ORPHA:560, frequent)
- CDC42BPB: Chilton-Okur-Chung neurodevelopmental syndrome (OMIM:619841, 1/14)
- DNAJC21: bone marrow failure syndrome 3 (OMIM:617052)
- ABCA12: Lamellar ichthyosis (ORPHA:313, frequent)
- CBL: CBL-related disorder (OMIM:613563, 1/3)
- EDA: X-linked hypohidrotic ectodermal dysplasia (OMIM:305100, 1/1); X-linked hypohidrotic ectodermal dysplasia (ORPHA:181, very frequent)
- LRP6: Autosomal dominant hypohidrotic ectodermal dysplasia (ORPHA:1810, very frequent)
- RAG2: Omenn syndrome (OMIM:603554, 1/1)
- TOMM7: Garg-Mishra progeroid syndrome (OMIM:620601, 1/1)
- PERP: Olmsted syndrome 2 (OMIM:619208, 1/1); Mutilating palmoplantar keratoderma with periorificial keratotic plaques (ORPHA:659, very frequent)
- NFKBIA: Hypohidrotic ectodermal dysplasia with immunodeficiency (ORPHA:98813, very frequent); ectodermal dysplasia and immunodeficiency 2 (OMIM:612132)
- DSC3: hereditary hypotrichosis with recurrent skin vesicles (OMIM:613102, 1/1)
- HR: atrichia with papular lesions (OMIM:209500)
- SHOC2 (SHOC2 leucine rich repeat scaffold protein): Noonan syndrome-like disorder with loose anagen hair 1 (OMIM:607721, 8/8)
- SEC23A: craniolenticulosutural dysplasia (OMIM:607812, 4/4); Craniolenticulosutural dysplasia (ORPHA:50814, very frequent)
- NFIX: Marshall-Smith syndrome (OMIM:602535, 1/2)
- LSS: Alopecia-intellectual disability syndrome (ORPHA:2850, frequent); Hypotrichosis simplex (ORPHA:55654, frequent); hypotrichosis 14 (OMIM:618275, 6/6)
- RNF113A: trichothiodystrophy 5, nonphotosensitive (OMIM:300953, 2/2)
- BRAF: cardiofaciocutaneous syndrome 1 (OMIM:115150, 12/19); Cardiofaciocutaneous syndrome (ORPHA:1340, frequent)
- CEP57: mosaic variegated aneuploidy syndrome 2 (OMIM:614114, 1/1)
- ANAPC1: Rothmund-Thomson syndrome type 1 (OMIM:618625, 7/10); Rothmund-Thomson syndrome type 1 (ORPHA:221008, frequent)
- HOXC13: ectodermal dysplasia 9, hair/nail type (OMIM:614931)
- TMEM147: neurodevelopmental disorder with facial dysmorphism, absent language, and pseudo-pelger-huet anomaly (OMIM:620075, 2/22)
- NHP2: Dyskeratosis congenita (ORPHA:1775, frequent)
- MAP2K2: cardiofaciocutaneous syndrome 1 (OMIM:115150, 12/19); cardiofaciocutaneous syndrome 4 (OMIM:615280, 11/11); Cardiofaciocutaneous syndrome (ORPHA:1340, frequent)
- TRPS1: trichorhinophalangeal syndrome, type III (OMIM:190351, 2/2); Trichorhinophalangeal syndrome type 1 (ORPHA:77258, very frequent)
- NDUFA6: mitochondrial complex I deficiency, nuclear type 33 (OMIM:618253, 1/4)
- RPL21: Hypotrichosis simplex (ORPHA:55654, frequent)
- SREBF1: hereditary mucoepithelial dysplasia (OMIM:158310, 7/7); IFAP syndrome 2 (OMIM:619016, 6/12)
- STING1: STING-associated vasculopathy with onset in infancy (OMIM:615934, 3/4)
- EOGT: Adams-Oliver syndrome (ORPHA:974, very frequent)
- IFT140: Cranioectodermal dysplasia 5 (OMIM:621180, 2/3)
- MAP2K1 (mitogen-activated protein kinase kinase 1): cardiofaciocutaneous syndrome 1 (OMIM:115150, 12/19); Cardiofaciocutaneous syndrome (ORPHA:1340, frequent)
- SKIC2: trichohepatoenteric syndrome 2 (OMIM:614602)
- TAF1: intellectual developmental disorder, X-linked, syndromic 33 (OMIM:300966, 1/7)
- NSRP1: neurodevelopmental disorder with spasticity, seizures, and brain abnormalities (OMIM:620001, 1/6)
- PARN (poly(A)-specific ribonuclease): dyskeratosis congenita, autosomal recessive 6 (OMIM:616353, 1/4); Dyskeratosis congenita (ORPHA:1775, frequent)
- BRCA1: Fanconi anemia, complementation group S (OMIM:617883)
- ALDH18A1: ALDH18A1-related de Barsy syndrome (OMIM:219150)
- KRT71: hypotrichosis 13 (OMIM:615896, 3/3)
- PAN2: developmental delay with variable cardiac and renal congenital anomalies and dysmorphic facies (OMIM:621384, 1/5)
- ERCC2: cerebrooculofacioskeletal syndrome 2 (OMIM:610756, 1/1); trichothiodystrophy 1, photosensitive (OMIM:601675)
- PRPS1: phosphoribosylpyrophosphate synthetase superactivity (OMIM:300661, 1/1)
- MARS1: trichothiodystrophy 9, nonphotosensitive (OMIM:619692, 1/1)
- DOCK6: Adams-Oliver syndrome (ORPHA:974, very frequent)
- FLNA: Congenital short bowel syndrome (ORPHA:2301, frequent)
- LMNA: Restrictive dermopathy (ORPHA:1662, very frequent); LMNA-related cardiocutaneous progeria syndrome (ORPHA:363618, very frequent)
- ATP6V0A2 (ATPase H+ transporting V0 subunit a2): Wrinkly skin syndrome (ORPHA:2834, very frequent); wrinkly skin syndrome (OMIM:278250); Autosomal recessive cutis laxa type 2, classic type (ORPHA:357074, very frequent)
- TRAF6 (TNF receptor associated factor 6): Autosomal dominant hypohidrotic ectodermal dysplasia (ORPHA:1810, very frequent)
- CLMP: Congenital short bowel syndrome (ORPHA:2301, frequent)
- TFAP2A: branchiooculofacial syndrome (OMIM:113620, 1/6)
- ACD: Dyskeratosis congenita (ORPHA:1775, frequent)
- PIK3R1 (phosphoinositide-3-kinase regulatory subunit 1): SHORT syndrome (ORPHA:3163, frequent)
- ESCO2: Roberts syndrome (ORPHA:3103, very frequent); Roberts-SC phocomelia syndrome (OMIM:268300)
- HSPA9: even-plus syndrome (OMIM:616854)
- IFT52 (intraflagellar transport 52): Cranioectodermal dysplasia (ORPHA:1515, very frequent)
- ALX4 (ALX homeobox 4): frontonasal dysplasia with alopecia and genital anomaly (OMIM:613451, 1/2)
- GNPTAB: mucolipidosis type II (OMIM:252500, 1/7)
- SKIC3: trichohepatoenteric syndrome 1 (OMIM:222470)
- PORCN: focal dermal hypoplasia (OMIM:305600); Focal dermal hypoplasia (ORPHA:2092, frequent)
- NIPAL4 (NIPA like domain containing 4): Lamellar ichthyosis (ORPHA:313, frequent)
- GSN: AGel amyloidosis (ORPHA:85448, occasional)
- XRCC4: short stature, microcephaly, and endocrine dysfunction (OMIM:616541)
- ADAM17: hypotrichosis 16 (OMIM:621490)
- TERT: dyskeratosis congenita, autosomal dominant 1 (OMIM:127550); Dyskeratosis congenita (ORPHA:1775, frequent)
- MGAT2: MGAT2-congenital disorder of glycosylation (OMIM:212066, occasional)
- ERCC6: Cockayne syndrome type 2 (OMIM:133540)
- LIPN: Lamellar ichthyosis (ORPHA:313, frequent)
- GTPBP1: neurodevelopmental disorder with characteristic facial and ectodermal features and tetraparesis 1 (OMIM:620888, 1/1)
- USB1: Dyskeratosis congenita (ORPHA:1775, frequent)
- PKP1: epidermolysis bullosa simplex due to plakophilin deficiency (OMIM:604536, 1/1); Ectodermal dysplasia-skin fragility syndrome (ORPHA:158668, frequent)
- PRMT7: short stature-brachydactyly-obesity-global developmental delay syndrome (OMIM:617157, 1/1)
- FRMD4A: severe intellectual disability-corpus callosum agenesis-facial dysmorphism-cerebellar ataxia syndrome (OMIM:616819)
- CREBBP: Menke-Hennekam syndrome 1 (OMIM:618332, 4/24)
- MED25: congenital cataract-microcephaly-nevus flammeus simplex-severe intellectual disability syndrome (OMIM:616449, 5/5)
- RECQL4: Rothmund-Thomson syndrome type 2 (OMIM:268400, 50%); Rothmund-Thomson syndrome type 2 (ORPHA:221016, frequent)
- ARHGAP31: Adams-Oliver syndrome (ORPHA:974, very frequent)
- POGZ: intellectual disability-microcephaly-strabismus-behavioral abnormalities syndrome (OMIM:616364, 1/5)
- AXIN2: AXIN2-related polyposis (ORPHA:401911)
- DCAF17: Woodhouse-Sakati syndrome (OMIM:241080)
- PLCB4: auriculocondylar syndrome 2B (OMIM:620458, 1/1)
- TRMT10A: Primary microcephaly-mild intellectual disability-young-onset diabetes syndrome (ORPHA:391408, occasional)
- WDR35: cranioectodermal dysplasia 2 (OMIM:613610, 1/2); Cranioectodermal dysplasia (ORPHA:1515, very frequent); short-rib thoracic dysplasia 7 with or without polydactyly (OMIM:614091)
- H3-3B: Bryant-Li-Bhoj neurodevelopmental syndrome 2 (OMIM:619721, 1/13)
- PTDSS1: Lenz-Majewski hyperostotic dwarfism (OMIM:151050, 4/4)
- GJB6: KID syndrome (ORPHA:477, frequent); Hidrotic ectodermal dysplasia (ORPHA:189, frequent)
- NPM1 (nucleophosmin 1): Dyskeratosis congenita (ORPHA:1775, frequent)
- TSHZ3: 19q13.11 microdeletion syndrome (ORPHA:217346, frequent)
- FEM1B: neurodevelopmental disorder with behavioral, ear, and skeletal abnormalities (OMIM:621263, 1/1)
- EZH2: Weaver syndrome (OMIM:277590)
- SUPT7L: FISCHER-ZIRNSAK PROGEROID SYNDROME (OMIM:621130, 1/1)
- NRAS: Noonan syndrome 6 (OMIM:613224, 1/5)
- MAPKAPK5: neurocardiofaciodigital syndrome (OMIM:619869, 2/3)
- FOSL2: aplasia cutis-enamel dysplasia syndrome (OMIM:620789, 1/11)
- PRIM1: primordial dwarfism-immunodeficiency-lipodystrophy syndrome (OMIM:620005, 1/5)
- NOTCH1: Adams-Oliver syndrome (ORPHA:974, very frequent)
- ANTXR1: GAPO syndrome (OMIM:230740, 2/2)
- MBTPS2: Ichthyosis follicularis-alopecia-photophobia syndrome (ORPHA:2273, very frequent); Mutilating palmoplantar keratoderma with periorificial keratotic plaques (ORPHA:659, very frequent)
- PQBP1 (polyglutamine binding protein 1): Renpenning syndrome (OMIM:309500)
- PNPLA6: Oliver-McFarlane syndrome (OMIM:275400, 3/3); Trichomegaly-retina pigmentary degeneration-dwarfism syndrome (ORPHA:3363, frequent)
- CDH1: blepharocheilodontic syndrome 1 (OMIM:119580, 7/8)
- UBE3B: oculocerebrofacial syndrome, Kaufman type (OMIM:244450, 4/4)
- CHD6: Hallermann-Streiff syndrome (ORPHA:2108, very frequent)
- B3GALT6 (beta-1,3-galactosyltransferase 6): Ehlers-Danlos syndrome, spondylodysplastic type, 2 (OMIM:615349)
- MED12: FG syndrome 1 (OMIM:305450)
- TINF2: Revesz syndrome (OMIM:268130); dyskeratosis congenita, autosomal dominant 1 (OMIM:127550); Revesz syndrome (ORPHA:3088, frequent); 1 more
- ASXL3: Bainbridge-Ropers syndrome (OMIM:615485, 1/4)
- KRT25: wooly hair, autosomal recessive 3 (OMIM:616760)
- SDR9C7: Lamellar ichthyosis (ORPHA:313, frequent)
- DSG1: severe dermatitis-multiple allergies-metabolic wasting syndrome (OMIM:615508, 1/3)
- XYLT1: Desbuquois syndrome (ORPHA:1425, frequent)
- TOGARAM1: Joubert syndrome 37 (OMIM:619185, 1/5)
- CACNA1G: spinocerebellar ataxia 42, early-onset, severe, with neurodevelopmental deficits (OMIM:618087, 1/4)
- SPRED2: Noonan syndrome 14 (OMIM:619745, 1/4)
- PIGL (phosphatidylinositol glycan anchor biosynthesis class L): CHIME syndrome (ORPHA:3474, occasional); CHIME syndrome (OMIM:280000, 7/8)
- CILK1: Cranioectodermal dysplasia 6 (OMIM:621337, 1/1)
- CDH3: congenital hypotrichosis with juvenile macular dystrophy (OMIM:601553, 1/1)
- KRT81: Monilethrix (ORPHA:573, very frequent)
- LIPH: hypotrichosis 7 (OMIM:604379, 3/3); Hypotrichosis simplex (ORPHA:55654, frequent)
- NOP10: Dyskeratosis congenita (ORPHA:1775, frequent)
- ATP6V1A (ATPase H+ transporting V1 subunit A): Autosomal recessive cutis laxa type 2, classic type (ORPHA:357074, very frequent)
- EDARADD: ectodermal dysplasia 11A, hypohidrotic/hair/tooth type, autosomal dominant (OMIM:614940, 10/10); ectodermal dysplasia 11B, hypohidrotic/hair/tooth type, autosomal recessive (OMIM:614941); Autosomal dominant hypohidrotic ectodermal dysplasia (ORPHA:1810, very frequent); 2 more
- LIFR: Stüve-Wiedemann syndrome 1 (OMIM:601559, 12/12)
- CYP4F22: Lamellar ichthyosis (ORPHA:313, frequent)
- KCTD1: Scalp-ear-nipple syndrome (ORPHA:2036, very frequent); scalp-ear-nipple syndrome (OMIM:181270, occasional)
- KIFBP: Goldberg-Shprintzen syndrome (OMIM:609460)
- DNMT3A: Heyn-Sproul-Jackson syndrome (OMIM:618724)
- TWIST2: Ablepharon macrostomia syndrome (ORPHA:920, very frequent); Focal facial dermal dysplasia type III (ORPHA:1807, very frequent); focal facial dermal dysplasia type III (OMIM:227260); 1 more
- DSG4: hypotrichosis 6 (OMIM:607903, 6/6); Monilethrix (ORPHA:573, very frequent); Hypotrichosis simplex (ORPHA:55654, frequent)
- APCDD1: hypotrichosis 1 (OMIM:605389, 19/19); Hypotrichosis simplex (ORPHA:55654, frequent)
- ATP7A: Menkes disease (ORPHA:565, very frequent); Menkes disease (OMIM:309400)
- KDM4B: intellectual developmental disorder, autosomal dominant 65 (OMIM:619320, 2/9)
- EXT2: seizures-scoliosis-macrocephaly syndrome (OMIM:616682)
- CTC1: cerebroretinal microangiopathy with calcifications and cysts 1 (OMIM:612199); Dyskeratosis congenita (ORPHA:1775, frequent)
- ZMPSTE24: mandibuloacral dysplasia with type B lipodystrophy (OMIM:608612, 1/1); Restrictive dermopathy (ORPHA:1662, very frequent)
- ST14: Ichthyosis-hypotrichosis syndrome (ORPHA:91132, very frequent); autosomal recessive congenital ichthyosis 11 (OMIM:602400, 4/4)
- SMAD4 (SMAD family member 4): Myhre syndrome (OMIM:139210)
- GJA1: Oculodentodigital dysplasia (ORPHA:2710, frequent); oculodentodigital dysplasia (OMIM:164200); oculodentodigital dysplasia, autosomal recessive (OMIM:257850, 1/2); 1 more
- ALOX12B: Lamellar ichthyosis (ORPHA:313, frequent)
- DLL4: Adams-Oliver syndrome (ORPHA:974, very frequent)
- KDF1: Autosomal dominant hypohidrotic ectodermal dysplasia (ORPHA:1810, very frequent)
- BCORL1: Shukla-Vernon syndrome (OMIM:301029, 2/5)
- CAMK2B: intellectual developmental disorder, autosomal dominant 54 (OMIM:617799, 1/10)
- KRT83: Monilethrix (ORPHA:573, very frequent)
- EDA2R: X-linked hypohidrotic ectodermal dysplasia (ORPHA:181, very frequent)
- EEFSEC: neurodevelopmental disorder with progressive spasticity and brain abnormalities (OMIM:621102, 1/1)
- DCLRE1C: Omenn syndrome (OMIM:603554, 1/1)
- IRX5: craniofacial dysplasia - osteopenia syndrome (OMIM:611174, 2/2)
- HPD: hawkinsinuria (OMIM:140350, 1/3); Hawkinsinuria (ORPHA:2118, very frequent)
- SLC7A7: lysinuric protein intolerance (OMIM:222700)
- CST6: ectodermal dysplasia 15, hypohidrotic/hair type (OMIM:618535, 3/3)
- MTX2: mandibuloacral dysplasia progeroid syndrome (OMIM:619127, 5/7)
- SPINK5: Netherton syndrome (OMIM:256500, 10/11)
- PPP1CB: Noonan syndrome-like disorder with loose anagen hair 2 (OMIM:617506, 1/1)
- CANT1: Desbuquois syndrome (ORPHA:1425, frequent)
- EBP: X-linked chondrodysplasia punctata 2 (OMIM:302960)
- TGM1: autosomal recessive congenital ichthyosis 1 (OMIM:242300, occasional); Bathing suit ichthyosis (ORPHA:100976, occasional); Lamellar ichthyosis (ORPHA:313, frequent)
- ALDH6A1: methylmalonate semialdehyde dehydrogenase deficiency (OMIM:614105, 1/1)
- SLC25A24: Progeroid syndrome, Petty type (ORPHA:2963, very frequent)
- TRPV3: Mutilating palmoplantar keratoderma with periorificial keratotic plaques (ORPHA:659, very frequent); Olmsted syndrome 1 (OMIM:614594, occasional)
- GJB2: KID syndrome (ORPHA:477, frequent)
- LEF1: Ectodermal dysplasia 17 with or without limb malformations (OMIM:621224, 2/8)
- TP63: Rapp-Hodgkin syndrome (OMIM:129400); EEC syndrome (ORPHA:1896, occasional)
- ALOXE3: Lamellar ichthyosis (ORPHA:313, frequent)
- ITPR3: immunodeficiency 133 (OMIM:621254, 1/2)
- WRAP53 (WD repeat containing antisense to TP53): Dyskeratosis congenita (ORPHA:1775, frequent)
- PYCR1: PYCR1-related de Barsy syndrome (OMIM:614438, 1/1)
- KRT86: Monilethrix (ORPHA:573, very frequent); monilethrix-1 (OMIM:158000)
- C18orf32: glycosylphosphatidylinositol biosynthesis defect 25 (OMIM:619985, 1/1)
- TERC: dyskeratosis congenita, autosomal dominant 1 (OMIM:127550); Dyskeratosis congenita (ORPHA:1775, frequent)
- IKBKG: Hypohidrotic ectodermal dysplasia with immunodeficiency (ORPHA:98813, very frequent); ectodermal dysplasia and immunodeficiency 1 (OMIM:300291, 2/2); incontinentia pigmenti (OMIM:308300)
- SMARCA2 (SWI/SNF related BAF chromatin remodeling complex subunit ATPase 2): intellectual disability-sparse hair-brachydactyly syndrome (OMIM:601358, 1/3); Nicolaides-Baraitser syndrome (ORPHA:3051, very frequent)
- CWC27: metaphyseal chondrodysplasia-retinitis pigmentosa syndrome (OMIM:250410, 2/10)
- POLR3A: Wiedemann-Rautenstrauch syndrome (ORPHA:3455, frequent)
- WNT10B: tooth agenesis, selective, 8 (OMIM:617073, 2/3)
- CLDN1: neonatal ichthyosis-sclerosing cholangitis syndrome (OMIM:607626)
- SATB2: chromosome 2q32-q33 deletion syndrome (OMIM:612313); SATB2-associated syndrome due to a chromosomal rearrangement (ORPHA:251028, frequent); 2q32q33 deletion syndrome (ORPHA:251019, occasional)
- HRAS: Costello syndrome (OMIM:218040)
- RIN2: RIN2 syndrome (OMIM:613075, 6/6)
- IFT43: Cranioectodermal dysplasia (ORPHA:1515, very frequent); cranioectodermal dysplasia 3 (OMIM:614099, 1/2)
- RAG1: Omenn syndrome (OMIM:603554, 1/1)
- SULT2B1: Lamellar ichthyosis (ORPHA:313, frequent)
- CACHD1: Davis-Wells syndrome (OMIM:621566, 1/6)
- ERCC8 (ERCC excision repair 8, CSA ubiquitin ligase complex subunit): Cockayne syndrome type 1 (OMIM:216400)
- NSUN2: intellectual developmental disorder, autosomal recessive 5 (OMIM:611091, occasional)
- SNRPE: hypotrichosis 11 (OMIM:615059, 8/8); Hypotrichosis simplex (ORPHA:55654, frequent)
- SLC32A1: developmental and epileptic encephalopathy 114 (OMIM:620774, 1/4)
- PPP1R15B: microcephaly, short stature, and impaired glucose metabolism 2 (OMIM:616817); Primary microcephaly-mild intellectual disability-young-onset diabetes syndrome (ORPHA:391408, occasional)
- CKAP2L: Filippi syndrome (OMIM:272440, occasional)
- ATP6V1E1: Autosomal recessive cutis laxa type 2, classic type (ORPHA:357074, very frequent)
- EDAR: Autosomal dominant hypohidrotic ectodermal dysplasia (ORPHA:1810, very frequent); ectodermal dysplasia 10A, hypohidrotic/hair/nail type, autosomal dominant (OMIM:129490); ectodermal dysplasia 10B, hypohidrotic/hair/tooth type, autosomal recessive (OMIM:224900, 1/1)
- DKC1 (dyskerin pseudouridine synthase 1): Dyskeratosis congenita (ORPHA:1775, frequent)
- AHSG: Alopecia-intellectual disability syndrome (ORPHA:2850, frequent)
- POP1: anauxetic dysplasia 2 (OMIM:617396, occasional)
- WNT10A: Schopf-Schulz-Passarge syndrome (OMIM:224750, 1/1); Schöpf-Schulz-Passarge syndrome (ORPHA:50944, very frequent)
- GTPBP2: Jaberi-Elahi syndrome (OMIM:617988, 11/12)
- LPAR6 (lysophosphatidic acid receptor 6): Hypotrichosis simplex (ORPHA:55654, frequent)
- KMT2B: intellectual developmental disorder, autosomal dominant 68 (OMIM:619934, 1/1)
- KRAS: cardiofaciocutaneous syndrome 1 (OMIM:115150, 12/19); cardiofaciocutaneous syndrome 2 (OMIM:615278); Cardiofaciocutaneous syndrome (ORPHA:1340, frequent); 1 more
- RBPJ: Adams-Oliver syndrome (ORPHA:974, very frequent)
- RTEL1: Dyskeratosis congenita (ORPHA:1775, frequent)
- ASPRV1: Lamellar ichthyosis (ORPHA:313, frequent)
- RNU4ATAC: microcephalic osteodysplastic primordial dwarfism type I (OMIM:210710, 1/10); Microcephalic osteodysplastic primordial dwarfism types I and III (ORPHA:2636, very frequent)
- CAV1 (caveolin 1): partial lipodystrophy, congenital cataracts, and neurodegeneration syndrome (OMIM:606721, 1/2)
- TYMS: Dyskeratosis congenita (ORPHA:1775, frequent)
- MPLKIP: trichothiodystrophy 4, nonphotosensitive (OMIM:234050)
- AP1B1: ichthyosiform erythroderma, corneal involvement, and hearing loss (OMIM:242150, 3/3)
- CSGALNACT1: Desbuquois syndrome (ORPHA:1425, frequent)
- MESD: osteogenesis imperfecta, type 20 (OMIM:618644, 1/5)
- WDR19: Cranioectodermal dysplasia (ORPHA:1515, very frequent)
- PI4KA: Combined immunodeficiency-multiple intestinal atresia (ORPHA:436252, frequent)
- PDGFRB (platelet derived growth factor receptor beta): acroosteolysis-keloid-like lesions-premature aging syndrome (OMIM:601812, 1/4)
- TTC7A: Combined immunodeficiency-multiple intestinal atresia (ORPHA:436252, frequent)
- AARS1: trichothiodystrophy 8, nonphotosensitive (OMIM:619691, 1/2)
- ITGB6: Alopecia-intellectual disability syndrome (ORPHA:2850, frequent)
- GATAD2B: severe intellectual disability-poor language-strabismus-grimacing face-long fingers syndrome (OMIM:615074, 4/4)
- THUMPD1: neurodevelopmental disorder with speech delay and variable ocular anomalies (OMIM:619989)
- ATP2B1: intellectual developmental disorder, autosomal dominant 66 (OMIM:619910, 1/12)
- IFT122: Cranioectodermal dysplasia (ORPHA:1515, very frequent); cranioectodermal dysplasia 1 (OMIM:218330, 10/11)
- RMRP: Cartilage-hair hypoplasia (ORPHA:175, very frequent); cartilage-hair hypoplasia (OMIM:250250, 81/87)
- KMT2D: choanal atresia-athelia-hypothyroidism-delayed puberty-short stature syndrome (OMIM:620186, 1/9)
- MED16: Guillouet-Gordon syndrome (OMIM:621220, 1/19)
- BRF1: Cerebellar-facial-dental syndrome (ORPHA:444072, very frequent)
- POC1A: short stature-onychodysplasia-facial dysmorphism-hypotrichosis syndrome (OMIM:614813)
- CARS1: microcephaly, developmental delay, and brittle hair syndrome (OMIM:618891)
- PHF6: Borjeson-Forssman-Lehmann syndrome (ORPHA:127, very frequent)
- NECTIN1: Cleft lip/palate-ectodermal dysplasia syndrome (ORPHA:3253, frequent)
- OFD1: orofaciodigital syndrome I (OMIM:311200); Orofaciodigital syndrome type 1 (ORPHA:2750, occasional)
- EXOSC2: retinitis pigmentosa-hearing loss-premature aging-short stature-facial dysmorphism syndrome (OMIM:617763, 2/3)

Genes in whose patients this phenotype was looked for and not seen (2):
- SPRTN (SprT-like N-terminal domain): progeroid features-hepatocellular carcinoma predisposition syndrome (OMIM:616200, 0/3)
- MSX1 (msh homeobox 1): tooth and nail syndrome (OMIM:189500, 0/9)

Further genes annotated to more specific terms (187):
SOX10, SRA1, SMARCC2, CYP17A1, DONSON, PROK2, APC2, DLX4, BCS1L, HS6ST1, SF3B4, WT1, UBA2, NSD1, AXL, NSMCE2, PSMC3IP, GNRH1, HLA-DRB1, BICRA, FIG4, ANOS1, TCOF1, NF1, KDM1A,
UBR1, NUP85, CBS, ARID1B, PPP1R13L, FGFR1, POLR3H, FAS, KRT74, ARID1A, KRT6B, DOLK, TSR2, FGF17, RIPK4, CEP152, ERCC3, HDAC4, LRP1, ODC1, BMP15, IPO8, CYB5A, MDM2, USP8,
TAC3, DPH5, DPF2, GTF2E2, KREMEN1, LAMC2, TACR3, FSHR, GNRHR, RMP64, NR5A1, BNC1, SEMA3A, VAC14, DSP, SOX4, COL17A1, ZBTB20, PROKR2, CEP295, FEZF1, MAF, RAD21, CCDC141, KAT6B,
SOX18, BANF1, KISS1, ZFPM2, EIF5A, GNB2, NR3C1, CDH23, ALX1, DNA2, PCGF2, ADAMTS3, NHLH2, RNU12, DBR1, TRAIP, CACNA1C, SOX9, GTF2H5, FAM111B, CCBE1, SMARCE1, CDSN, ATR, ORC6,
TP53, FIGLA, USP48, NR0B1, SPIDR, OCRL, ITGA3, PLK4, PTPN22, SPRY4, WLS, EPS8L3, FLRT3, CHD7, SMARCB1, PPP2R3C, BLM, NECTIN4, VAMP7, MRPS22, SAT1, PUM1, BORCS8, DPH2, WWOX,
GATA4, PCNT, KRT85, HRURF, SMARCA4, NTRK1, DCLRE1B, WRN, SMARCD1, FOXL2, IGF1R, PSMB8, DUSP6, ATRIP, JUP, DPH1, FMR1, LAMB3, CYP19A1, RBBP8, NUP107, PRKD1, NAXD, LTV1, CEP63,
KLHL24, LAMA3, C3orf52, KANK2, EDNRA, ADNP, SEMA3E, ITGB4, TARS1, KISS1R, EMX2, B4GALT7, CENPE, TSPEAR, ATRX, SOX11, MAP3K1, EXT1, FAT4, MSH4, WDR11, LHB, ARID2, FSHB, DHX37,
CPAP, CTSC, TBX3, NSMF, AR, HLA-DRA, SRY, FGF8, ZSWIM7, CRIPT, NIN, KRT17
